GO term: induction of positive chemotaxis
Species: Sus scrofa
Database: Gene Ontology annotations
Description: Any process that initiates the directed movement of a motile cell or organism towards a higher concentration in a concentration gradient of a specific chemical.
Identifier: GO:0050930
Parent terms: is a positive regulation of positive chemotaxis
Aspect: biological process
Evidence codes: IBA biological aspect of ancestor; IEA electronic annotation

Genes annotated directly (5):
- CXCL8 (C-X-C motif chemokine ligand 8): involved in, IEA
- IL16 (interleukin 16): involved in, IEA
- SCG2 (secretogranin II): involved in, IEA
- VEGFC (vascular endothelial growth factor C): involved in, IBA; IEA
- VEGFD (vascular endothelial growth factor D): involved in, IBA; IEA

Genes annotated directly: involved in, IBA (4):
PGF VEGFA CXCL12 VEGFB
